Organism: Xenopus laevis
Source: Gene Ontology annotations
Aspect: molecular function
Evidence codes: IDA direct assay

Genes annotated directly (1):
- tubg1.L (tubulin gamma 1 L homeolog): enables, IDA (part of microtubule nucleation) PMID:32538784

GO term: microtubule nucleator activity
The action of a molecule that provides a shape mimicking the end of a microtubule to seed the formation of a new microtubule via self-assembly.
Identifier: GO:0140490
Synonyms: microtubule nucleation template activity
Parent terms: is a molecular template activity
